Organism: Danio rerio
Source: Alliance of Genome Resources disease annotations
Evidence codes: IEA electronic annotation

Associated genes (1):
- opa1 (OPA1 mitochondrial dynamin like GTPase): implicated via orthology, IEA based on OPA1 (Hsa); IEA based on MGM1 (Sce), OPA1 (Hsa)

Disease: dominant optic atrophy plus syndrome
A syndrome characterized by visual loss and sensorineural hearing loss with onset in childhood and associated with other symptoms including; progressive external ophthalmoplegia, muscle cramps, hyperreflexia, and ataxia that has material basis in heterozygous mutation in the OPA1 gene on chromosome 3q29.
Identifier: DOID:0111340
Synonyms: AUTOSOMAL DOMINANT OPTIC ATROPHY PLUS SYNDROME; DOA+; OPA1-RELATED OPTIC ATROPHY WITH OR WITHOUT EXTRAOCULAR FEATURES; optic atrophy 1 and deafness; optic atrophy plus syndrome; optic atrophy with or without deafness, ophthalmoplegia, myopathy, ataxia, and neuropathy
Parent terms: is a autosomal dominant disease; is a sensorineural hearing loss; is a syndrome; is a Hereditary Optic Atrophies
